# Plekhm3

Organism: Mus musculus
Source: miEAA, miRTarBase mature

microRNAs (8):
mmu-miR-1192 mmu-miR-547-3p mmu-miR-379-5p mmu-miR-125b-2-3p mmu-miR-710 mmu-miR-129-5p mmu-miR-495-3p mmu-miR-1193-5p
